Organism: Mus musculus
Source: Alliance of Genome Resources disease annotations
Evidence codes: IEA electronic annotation; TAS traceable author statement

Associated genes (2):
- Kansl1l (KAT8 regulatory NSL complex subunit 1-like): implicated via orthology, IEA based on nsl1 (Dme)
- Kansl1 (KAT8 regulatory NSL complex subunit 1): implicated, TAS (Kansl1<tm1b(EUCOMM)Hmgu>) PMID:28704368; TAS (Kansl1<em1.1Cya>) PMID:35177641 | implicated via orthology, IEA based on KANSL1 (Hsa), nsl1 (Dme)

Disease: Koolen de Vries syndrome
A syndrome that is characterized by developmental delay, intellectual disability, muscle weakness (hypotonia), epilepsy, distinctive facial features and congenital malformations of the heart, urogenital tract and the central nervous system, and has material basis in either a chromosome 17 (17q21.31) microdeletion or a mutation in the KANSL1-gene.
Identifier: DOID:0050880
Synonyms: 17q21.31 deletion syndrome; 17q21.31 microdeletion syndrome; chromosome 17q21.31 deletion syndrome; Chromosome 17q21.31 Microdeletion Syndrome; KANSL1-related condition; KANSL1-related intellectual disability syndrome
Parent terms: is a autosomal dominant intellectual developmental disorder; is a chromosomal deletion syndrome; is a Multiple Abnormalities
